# ADP-ribosylglutamate-[protein] hydrolase activity

Organism: Danio rerio
Source: Gene Ontology annotations
Aspect: molecular function
Evidence codes: IBA biological aspect of ancestor

Catalysis of the reaction: 5-O-(ADP-D-ribosyl)-L-glutamyl-[protein] + H2O = L-glutamyl-[protein] + ADP-D-ribose + H+.

Genes annotated directly (2):
- macrod1 (mono-ADP ribosylhydrolase 1): enables, IBA
- macrod2 (mono-ADP ribosylhydrolase 2): enables, IBA

Identifier: GO:0140293
Synonyms: ADP-ribosylglutamate hydrolase activity
Parent terms: is a hydrolase activity, hydrolyzing N-glycosyl compounds; is a catalytic activity, acting on a protein
